Gene list: ALDOSTERONE CTD 00005347
Species: Homo sapiens
Database: Enrichr library DSigDB
Set type: genes related to a drug: targets, kinase assay hits, perturbation signatures and literature links
Resource: http://tanlab.ucdenver.edu/DSigDB/DSigDBv1.0/

Genes (39):
- IL6 (interleukin 6)
- PGR (progesterone receptor)
- PPARA (peroxisome proliferator activated receptor alpha)
- AGTR1 (angiotensin II receptor type 1)
- REN (renin)
- RORC (RAR related orphan receptor C)
- NPPA (natriuretic peptide A)
- POMC (proopiomelanocortin)
- ALB (albumin)
- SCNN1A (sodium channel epithelial 1 subunit alpha)
- RORB (RAR related orphan receptor B)
- AGT (angiotensinogen)
- ESRRG (estrogen related receptor gamma)
- NR5A1 (nuclear receptor subfamily 5 group A member 1)
- NR3C2 (nuclear receptor subfamily 3 group C member 2)
- UGT2B7 (UDP glucuronosyltransferase family 2 member B7)
- UGT1A10 (UDP glucuronosyltransferase family 1 member A10)
- HNF4G (hepatocyte nuclear factor 4 gamma)
- ABCB1 (ATP binding cassette subfamily B member 1)
- AR (androgen receptor)
- NR4A2 (nuclear receptor subfamily 4 group A member 2)
- SCNN1G (sodium channel epithelial 1 subunit gamma)
- SNAI1 (snail family transcriptional repressor 1)
- MAPK14 (mitogen-activated protein kinase 14)
- MAPK1 (mitogen-activated protein kinase 1)
- NR1D1 (nuclear receptor subfamily 1 group D member 1)
- TSG101 (tumor susceptibility 101)
- NR3C1 (nuclear receptor subfamily 3 group C member 1)
- NR5A2 (nuclear receptor subfamily 5 group A member 2)
- ACTA2 (actin alpha 2, smooth muscle)
- NPPB (natriuretic peptide B)
- SCNN1B (sodium channel epithelial 1 subunit beta)
- DHRS3 (dehydrogenase/reductase 3)
- RXRA (retinoid X receptor alpha)
- CDH1 (cadherin 1)
- CYP11B2 (cytochrome P450 family 11 subfamily B member 2)
- NR2C1 (nuclear receptor subfamily 2 group C member 1)
- OLR1 (oxidized low density lipoprotein receptor 1)
- MAPK3 (mitogen-activated protein kinase 3)
